# cell differentiation in hindbrain

Organism: Macaca mulatta
Source: Gene Ontology annotations
Aspect: biological process
Evidence codes: IEA electronic annotation

The process in which relatively unspecialized cells acquire specialized structural and/or functional features that characterize the mature cells of the hindbrain. Differentiation includes the processes involved in commitment of a cell to a specific fate.

Genes annotated directly (1):
- NOG (noggin): involved in, IEA

Further genes annotated to more specific terms (6):
OPHN1 PROX1 CBLN1 FAIM2 GRID2 FOXP2

Identifier: GO:0021533
Parent terms: is a cell differentiation; part of hindbrain development
Child terms with annotated genes: cerebellar Purkinje cell differentiation (2); cerebellar granule cell differentiation (4)
